Organism: Mus musculus
Source: Enrichr library MGI Mammalian Phenotype 2017
Set type: genes associated with a phenotype

Genes (12):
- CTSV
- Prkra (protein kinase, interferon inducible double stranded RNA dependent activator)
- Idua (iduronidase, alpha-L)
- Tbx1 (T-box 1)
- Gsc (goosecoid homeobox)
- Sfn (stratifin)
- Hoxa2 (homeobox A2)
- Pax8 (paired box 8)
- Eya1 (EYA transcriptional coactivator and phosphatase 1)
- Tshz1 (teashirt zinc finger family member 1)
- Fbxo11 (F-box protein 11)
- Fgfr1 (fibroblast growth factor receptor 1)

Gene set: MP:0006033 abnormal external auditory canal morphology
